# glottis squamous cell carcinoma

Organism: Rattus norvegicus
Source: Rat Genome Database disease ontology annotations
Evidence codes: ISO sequence orthology

A squamous cell carcinoma that is located in the glottis.

Genes annotated directly (1):
- Wrap53 (WD repeat containing, antisense to TP53): disease progression, ISO PMID:28849066

Identifier: DOID:7031
Synonyms: epidermoid carcinoma of the glottis; squamous cell carcinoma of glottis
Parent terms: is a glottis carcinoma; is a Aerodigestive Tract Squamous Cell Carcinoma
